Organism: Bos taurus
Source: Gene Ontology annotations
Aspect: biological process
Evidence codes: IBA biological aspect of ancestor; IEA electronic annotation; ISS sequence or structural similarity

Genes annotated directly (10):
- DNM1L (dynamin 1 like): involved in, ISS; IBA; IEA
- FIS1: involved in, IEA; ISS; IBA
- GDAP1 (ganglioside induced differentiation associated protein 1): involved in, ISS; IBA; IEA
- MFF: involved in, IEA; ISS
- MTFR1: involved in, IEA
- MTFR1L: involved in, IEA; IBA
- MTFR2: involved in, IBA; IEA
- MUL1: involved in, IEA
- SLC25A46 (solute carrier family 25 member 46): involved in, IBA
- UCP2 (uncoupling protein 2): involved in, ISS; IEA

GO term: mitochondrial fission
The division of a mitochondrion within a cell to form two or more separate mitochondrial compartments.
Identifier: GO:0000266
Synonyms: mitochondrial division
Parent terms: is a mitochondrion organization; is a organelle fission
Child terms with annotated genes: mitochondrial membrane fission (2)
